Organism: Rattus norvegicus
Source: Gene Ontology annotations
Aspect: biological process
Evidence codes: IDA direct assay; IEA electronic annotation; IMP mutant phenotype; ISO sequence orthology; NAS non-traceable author statement

Genes annotated directly (5):
- Slc6a4 (solute carrier family 6 member 4): involved in, IEA; ISO
- Slc6a2 (solute carrier family 6 member 2): involved in, IEA; ISO
- Slc6a1 (solute carrier family 6 member 1): involved in, IDA PMID:1975955; IMP PMID:1975955; NAS PMID:1975955; ISO
- Slc6a5 (solute carrier family 6 member 5): involved in, ISO
- Slc1a2 (solute carrier family 1 member 2): involved in, ISO

Further genes annotated to more specific terms (13):
Cln8, Slc6a3, Slc18a2, Slc18b1, Prkn, Slc18a3, Slc29a4, Slc18a1, Slc22a2, Park7, Kcnj10, Slc22a3, Slc22a1

GO term: neurotransmitter reuptake
The directed movement of neurotransmitter molecules from the extrasynaptic space into the presynaptic cytosol.
Identifier: GO:0098810
Parent terms: is a neurotransmitter uptake; is a establishment of localization in cell
Child terms with annotated genes: dopamine uptake involved in synaptic transmission (4); serotonin uptake (9); amino acid neurotransmitter reuptake (3)
